Disease: bladder squamous cell carcinoma
Species: Homo sapiens
Database: Alliance of Genome Resources disease annotations
Description: A carcinoma of bladder that is manifested in squamous cells of the bladder.
Identifier: DOID:3742
Parent terms: is a squamous cell carcinoma; is a bladder carcinoma
Evidence codes: IEP expression pattern

Associated genes (1):
- PTEN (phosphatase and tensin homolog): marker, IEP PMID:26916953
